Organism: Homo sapiens
Source: Harmonizome dataset Roadmap Epigenomics Histone Modification Site Profiles
Set type: histone modification site profile
Association: gene-histone modification site profile associations by modification of histone near gene in cell or tissue
Measurement: histone DNA-binding by ChIP-seq

Genes (63):
SCARNA7 ZSCAN16 MVP SNORD53 TAS2R19 MIR4653 SNORD88B EIF4A1 SNORD97 SCARNA11 UCKL1-AS1 MIR21 SCARNA5 MIR23A SNORD42A MIR4672 LOC100130705 SNORD11 MIR4685 LINC00852 MIR195 SNORA10 KLRA1P MIR27A MIR4730
ZSWIM1 CYCSP52 CATSPERQ MIR3183 SSNA1 LCOR TAS2R5 MIR744 KCNJ14 MIR5047 SNORD58C CHMP4A MIR320B2 ZNF540 STPG4 MIR103A1 MRS2P2 SNORD20 SNORD35A ZNF876P MIR4467 SNORD66 GNB3 MIR3935 SNORD7
LOC100303749 OCLM MIR4709 MIR4700 AGER MIR4288 SPART KCNRG MIR2116 MIR186 MIR671 ANAPC2 MIR1301

Gene set: H3K36me3_Neurosphere Cultured Cells Ganglionic Eminence Derived
